# regulation of skeletal muscle cell differentiation (GO:2001014)

Organism: Danio rerio
Source: FishEnrichr library GO Biological Process GeneRIF
Set type: genes linked to the term through PubMed papers that mention both

Genes (16):
- qkia (QKI, KH domain containing, RNA binding a)
- mylpfa (myosin light chain, phosphorylatable, fast skeletal muscle a)
- sox6 (SRY-box transcription factor 6)
- ripply1 (ripply transcriptional repressor 1)
- tpcn2 (two pore segment channel 2)
- dyrk2 (dual specificity tyrosine phosphorylation regulated kinase 2)
- prdm1a (PR domain containing 1a, with ZNF domain)
- smad4a (SMAD family member 4a)
- mespba (mesoderm posterior ba)
- 192346
- kif5ba (kinesin family member 5B, a)
- nfixa (nuclear factor I/Xa)
- tpm3 (tropomyosin 3)
- atoh8 (atonal bHLH transcription factor 8)
- tbx16l (T-box transcription factor 16, like)
- smyd5 (SMYD family member 5)
